Disease: metal metabolism disorder
Species: Drosophila melanogaster
Database: Alliance of Genome Resources disease annotations
Description: An inherited metabolic disorder that involves metabolic disturbances in the processing or distribution of dietary minerals.
Identifier: DOID:896
Synonyms: inborn metal metabolism disorder; Metal Metabolism, Inborn Error; Metal Metabolism, Inborn Errors
Parent terms: is a inherited metabolic disorder
Child terms with annotated genes: atransferrinemia (3); primary hypomagnesemia (4); hypermanganesemia with dystonia (2); autosomal dominant hypocalcemia (3); molybdenum cofactor deficiency (4); occipital horn syndrome (1); familial periodic paralysis (7); hypophosphatasia (12); Menkes disease (2); hemochromatosis (5); pseudohypoparathyroidism (2); Wilson disease (17); Familial Hypophosphatemia (4)
Evidence codes: IEA electronic annotation

Associated genes (4):
- ATP7 (ATP7): implicated, CEA (P{KK100396}unspecified) PMID:29397366; CEA (P{KK100396}unspecified) PMID:33208468; CEA (P{UAS-ATP7.B}unspecified) PMID:28355134; 7 more | implicated via orthology, IEA based on ATP7A (Hsa)
- Blos1 (Biogenesis of lysosome-related organelles complex 1, subunit 1): implicated, CEA (Blos1<ex2>) PMID:26199316; CEA (Blos1<ex65>) PMID:26199316
- Dysb (Dysbindin): implicated, CEA (PBac{RB}Dysb<e01028>) PMID:26199316
- Trpm (Transient receptor potential cation channel, subfamily M): implicated via orthology, IEA based on TRPM6 (Hsa)

Further genes annotated to more specific terms (62):
- Tsf2 (Transferrin 2)
- ppk26 (pickpocket 26)
- Zip71B (Zinc/iron regulated transporter-related protein 71B)
- Nep1 (Neprilysin 1)
- Alp11 (Alkaline phosphatase 11)
- phu (phurba tashi)
- Cyp12a4 (Cytochrome P450 12a4)
- Alp2 (Alkaline phosphatase 2)
- Alp5 (Alkaline phosphatase 5)
- AnxB11 (Annexin B11)
- Cyp12e1 (Cytochrome P450 12e1)
- Alp12 (Alkaline phosphatase 12)
- Uba4 (Ubiquitin-like activating enzyme 4)
- Alp10 (Alkaline phosphatase 10)
- Galphaq (G protein alpha subunit q)
- Cyp301a1 (Cytochrome P450 301a1)
- AnxB9 (Annexin B9)
- Ho (Heme oxygenase)
- CG17760 (uncharacterized protein)
- ClC-c (Chloride channel-c)
- ZnT63C (Zinc transporter 63C)
- sad (shadow)
- dpp (decapentaplegic)
- Alp9 (Alkaline phosphatase 9)
- Fer3HCH (Ferritin 3 heavy chain homologue)
- Tcs3 (Threonyl-carbamoyl synthesis 3)
- Hmgcr (HMG Coenzyme A reductase)
- Mocs2B (Molybdenum cofactor synthesis 2B)
- AnxB10 (Annexin B10)
- Alp8 (Alkaline phosphatase 8)
- Tsf1 (Transferrin 1)
- Mocs1 (Molybdenum cofactor synthesis 1)
- Ctr1B (Copper transporter 1B)
- slmb (supernumerary limbs)
- Galphas (G protein alpha subunit s)
- rpk (ripped pocket)
- CG31145 (uncharacterized protein)
- Alp7 (Alkaline phosphatase 7)
- Syx16 (Syntaxin 16)
- Tsf3 (Transferrin 3)
- Irk2 (Inwardly rectifying potassium channel 2)
- Cyp12d1-d (Cytochrome P450 12d1 distal)
- Nep4 (Neprilysin 4)
- Irk1 (Inwardly rectifying potassium channel 1)
- Cyp12d1-p (Cytochrome P450 12d1 proximal)
- Alas (Aminolevulinate synthase)
- betaTub85D (beta-Tubulin at 85D)
- Cyp12b2 (Cytochrome P450 12b2)
- Cyp12a5 (Cytochrome P450 12a5)
- Alp4 (Alkaline phosphatase 4)
- RagC-D (Ras-related GTP binding C/D)
- Ca-alpha1D (Ca[2+]-channel protein alpha[[1]] subunit D)
- Alp6 (Alkaline phosphatase 6)
- cin (cinnamon)
- CG30054 (uncharacterized protein)
- Cyp12c1 (Cytochrome P450 12c1)
- Pbgs (Porphobilinogen synthase)
- para (paralytic)
- CG3376 (uncharacterized protein)
- uex (unextended)
- Alp1 (Alkaline phosphatase 1)
- Cyp49a1 (Cytochrome P450 49a1)
